# larval olfactory receptor neuron Or42a

Organism: Drosophila melanogaster
Source: Alliance of Genome Resources curated wild-type expression

Larval olfactory receptor neuron (ORN) that expresses Or42a and outputs to larval uniglomerular projection neuron 42a in glomerulus 42a.

Genes expressed here (1):
- Or42a (Odorant receptor 42a): (larval stage, in situ reporter) PMID:19502424

Identifier: FBbt:00100426
Synonyms: larval odorant receptor neuron Or42a; larval olfactory sensory neuron Or42a; larval ORN (Or42a); larval ORN Or42a; larval OSN (Or42a); larval OSN Or42a
Parent terms: is a olfactory receptor neuron of dorsal organ
